Set: protein-lysine N-methyltransferase activity
Species: Homo sapiens
Database: Harmonizome dataset GO Molecular Function Annotations 2023
Description: Catalysis of the transfer of a methyl group from S-adenosyl-L-methionine to the epsilon-amino group of a lysine residue in a protein substrate. (Gene Ontology, GO_0016279)
Link: http://amigo.geneontology.org/amigo/term/GO:0016279
Set type: molecular function
Association: gene-molecular function associations from curated gene annotations
Measurement: association by literature curation

Genes (55):
KMT5C, EZH2, SETD1B, KMT5A, SETD3, VCPKMT, EHMT1, KMT2B, EHMT2, PRDM7, ASH1L, SMYD2, SETDB2, ATPSCKMT, METTL21A, KMT2D, KMT2C, PRDM16, SUV39H2, EZH1, CAMKMT, ETFBKMT, SUV39H1, EEF1AKMT3, SETD1A,
NSD2, KMT5B, MECOM, SETD2, FAM86B2, EEF1AKMT1, CSKMT, SETD6, METTL21C, ANTKMT, DOT1L, ECE2, NSD1, SETDB1, METTL22, JARID2, SETD4, KMT2A, EEF2KMT, HEMK2, SETMAR, PRDM9, SMYD5, SETD7, NSD3,
FAM86B1, EEF1AKMT2, SETD5, METTL21EP, SETBP1
